# Annexin repeat

Organism: Homo sapiens
Source: Harmonizome dataset InterPro Predicted Protein Domain Annotations
Set type: protein domain
Association: protein-protein domain associations by sequence similarity to domain signatures
Measurement: association by computational motif search

Genes (13):
ANXA1, ANXA10, ANXA11, ANXA13, ANXA2, ANXA3, ANXA4, ANXA5, ANXA6, ANXA7, ANXA8, ANXA8L1, ANXA9

Link: https://www.ebi.ac.uk/interpro/entry/IPR018502
